HOXA4 (homeobox A4)
Homo sapiens, ChEA3 tissue library, cervix

Content: genes co-expressed with the factor in samples of this tissue

Co-expressed genes (300):
HOXA1 ARL2BP PGAP4 RP11-423H2.1 GNPNAT1 CSNK2A1 GJB5 SH3BGRL2 FHOD3 HOXA3 RAB27B HOXA2 FOXD1 PRKCQ PSMF1 BMS1P10 SERPINA5 CCND2 CLCA3P KLHL5 HSD17B3 ZNF256 MAL2 PREP UBE2D2
CXorf49 CXorf49B ALDH1A3 ZNF658 PTMA CDH1 GJB6 FABP5P7 SMOC2 VSTM2L ZNF204P TMEM141 C18orf54 ZNF625 LHX6 GJB3 ERVMER34-1 BEX1 PLPPR5 ELK3 TMEM265 STEAP1 UBE2V1 ISY1-RAB43 AC006116.27
ZNF658B CTSV STN1 PRR5-ARHGAP8 HMGB1 ASIC2 TUBAL3 MYH16 MAGEE1 SERPINB5 PXN FAM3C2P GPR19 ALOXE3 PTPN9 SOX17 RNF2 CYP4F11 RP11-1365D11.1 PLEK2 S100A14 TIGD4 FKBP1A KIAA1191 GPR39
ZNF525 IGFBPL1 LRRC8C CGB8 PPP1R14C RP11-343C2.11 ZNF878 TSPAN1 POPDC3 AFAP1L2 IL20RA ALCAM CALM1 BLCAP ZNF730 FLRT3 CLDN7 YWHAQ YWHAE THSD1 SLITRK6 MATN3 LHX1 CDHR1 TRNP1
CA10 RAB38 PTHLH MBOAT2 STK39 CPOX RGS20 ARB2BP FGFBP1 TBX18 UAP1 CDH3 BIK ANKEF1 ITGA6 LAMC2 RPS26P4 ITGB6 MAP9 YWHAB PTGES3 C14orf39 PNLIPRP3 GRIP1 ANKRD40
TTC4 ADGRF4 STEAP1B PLS1 WIF1 GPR87 ZNF879 GABRA5 OCIAD2 IFT52 ZNF415 MED27 DTD1 CGB7 RP11-478C6.6 METAP1 GCNT1 RSPO4 NALCN ANXA8 STAU1 KLK14 TMEM121 EPCAM BNC1
CDC50B COL22A1 THAP10 RPL29P23 MAX RBM11 KRT6A WASF3 RP11-402P6.12 CDS1 INPP4B AC005336.4 F3 SLBP SERINC2 VEGFC CYP24A1 HOOK1 ZBED2 IRF6 HTR7 ZNF732 C1orf116 EFNB2 GALNT3
BEX2 ZNF518B COCH RPL7AP28 DCBLD2 RPL23AP69 ANKRD20A10P ARF6 ARSI HMGA2 HMGA1P1 SIAH2 LNX2 DCK ARHGEF35 NET1 NGFR ELOVL4 SERPINB7 GRPR HNRNPA1P33 CPNE4 PPP4R4 GPAT2 COL17A1
RP11-618P13.1 MNAT1 ZDHHC20 CCND1 IVL MRPL30P1 EVA1A PAQR9 TTLL11 PEAR1 SH3BP1 APCDD1L ANO1 GINS1 OR2W3 PFN2 GPN1 AL109923.1 BTC RIPPLY2 SCEL S100A2 AP3S1 AD000091.3 YWHAZ
HAS2 P2RY2 ACTG1P11 ACTG1P2 CCDC68 KDF1 ENOPH1 QRFPR KDM4D PHYHIPL RAB7A ENTPD3 ARL6 EIF6 TOP1 TUBB8 MRGPRX3 OVOL2 ZNF229 EMB BCRP4 GSTP1 CTNNBIP1 HOXB8 KRT19P1
ALKBH8 CDK15 AC093616.4 CAP1 HCG4 BICD2 KAT14 GYG1P1 SUGCT FOXA2 ANXA2 CNTNAP3P2 EEF1A1P1 PDLIM1 C2CD4C AC087762.1 GYG1P3 KCNQ5 PTPRZ1 CORO1C PYGB CDCA4 SIX1 TMEM125 BNIP3P4
SGMS2 PTBP3 KHSRPP1 EPHB2 RNASE7 MACROH2A2 VAPB NAA50 PSPC1P2 UBE2R2 RAP1GDS1 LRRC20 BNIP3P17 EHHADH RPSAP52 LINC00431 MAJIN HERC3 BNIP3P11 CALM3 HMCES HNRNPUL2 TP63 GJB2 NAA20
